Organism: Mus musculus
Source: Gene Ontology annotations
Aspect: biological process
Evidence codes: IBA biological aspect of ancestor; IDA direct assay; ISO sequence orthology; ISS sequence or structural similarity

Genes annotated directly (4):
- Cd44 (CD44 antigen): involved in, ISS; ISO
- Cttn (cortactin): involved in, ISO
- Pdpn (podoplanin): involved in, ISS; ISO
- Vil1 (villin 1): involved in, IDA PMID:12937273; IBA

Further genes annotated to more specific terms (7):
- Coro1b (coronin, actin binding protein 1B)
- Coro1c (coronin, actin binding protein 1C)
- Kank1 (KN motif and ankyrin repeat domains 1)
- Src (src proto-oncogene, non-receptor tyrosine kinase)
- Arpin (actin-related protein 2/3 complex inhibitor)
- Rreb1 (ras responsive element binding protein 1)
- Enpp2 (ectonucleotide pyrophosphatase/phosphodiesterase 2)

GO term: regulation of lamellipodium morphogenesis
Any process that modulates the frequency, rate or extent of lamellipodium morphogenesis.
Identifier: GO:2000392
Parent terms: is a regulation of cell morphogenesis; is a regulation of lamellipodium organization
Regulates: regulates lamellipodium morphogenesis
Child terms with annotated genes: negative regulation of lamellipodium morphogenesis (3); positive regulation of lamellipodium morphogenesis (6)
